Organism: Homo sapiens
Source: miEAA, GO Annotations indirect mature

microRNAs (137):
hsa-miR-5683, hsa-miR-2278, hsa-miR-504-3p, hsa-miR-520g-3p, hsa-miR-518a-5p, hsa-miR-93-5p, hsa-miR-6501-3p, hsa-miR-16-5p, hsa-miR-221-3p, hsa-miR-3155b, hsa-miR-548s, hsa-miR-1296-5p, hsa-miR-4494, hsa-miR-564, hsa-miR-576-3p, hsa-miR-130b-3p, hsa-miR-195-5p, hsa-miR-484, hsa-miR-208a-5p, hsa-miR-7158-5p, hsa-miR-6778-3p, hsa-miR-6507-5p, hsa-miR-519c-3p, hsa-miR-5006-3p, hsa-miR-4726-3p,
hsa-miR-107, hsa-miR-3652, hsa-miR-4323, hsa-miR-106b-5p, hsa-miR-7157-5p, hsa-miR-6499-3p, hsa-miR-145-5p, hsa-miR-3155a, hsa-miR-892a, hsa-miR-23a-3p, hsa-miR-204-5p, hsa-miR-4755-5p, hsa-miR-454-3p, hsa-miR-193a-3p, hsa-miR-4669, hsa-miR-3666, hsa-miR-4468, hsa-miR-7159-3p, hsa-miR-623, hsa-miR-497-5p, hsa-miR-3119, hsa-miR-6836-3p, hsa-miR-3662, hsa-miR-193b-3p, hsa-miR-130a-3p,
hsa-miR-215-5p, hsa-miR-320b, hsa-miR-556-5p, hsa-miR-526b-3p, hsa-miR-382-3p, hsa-miR-943, hsa-miR-3651, hsa-miR-5698, hsa-miR-519d-3p, hsa-miR-24-1-5p, hsa-miR-6736-3p, hsa-miR-20b-5p, hsa-miR-140-3p, hsa-miR-519a-3p, hsa-miR-24-2-5p, hsa-miR-3162-5p, hsa-miR-92a-3p, hsa-miR-106a-5p, hsa-miR-6840-3p, hsa-miR-3926, hsa-miR-500b-3p, hsa-miR-143-5p, hsa-miR-1321, hsa-miR-1225-3p, hsa-miR-424-5p,
hsa-miR-26b-5p, hsa-miR-1183, hsa-miR-15a-5p, hsa-miR-15b-5p, hsa-miR-629-5p, hsa-miR-3658, hsa-miR-3137, hsa-miR-6879-3p, hsa-miR-141-5p, hsa-miR-4739, hsa-miR-4775, hsa-miR-23b-3p, hsa-miR-6787-3p, hsa-miR-4310, hsa-miR-3657, hsa-miR-891a-3p, hsa-miR-4695-3p, hsa-miR-103a-3p, hsa-miR-19b-3p, hsa-miR-6829-3p, hsa-miR-1304-3p, hsa-miR-421, hsa-miR-503-5p, hsa-miR-6890-3p, hsa-miR-4524b-3p,
hsa-miR-301b-3p, hsa-miR-4430, hsa-miR-301a-3p, hsa-miR-4772-3p, hsa-miR-5693, hsa-miR-6760-5p, hsa-miR-4503, hsa-miR-208b-5p, hsa-miR-6799-5p, hsa-miR-4295, hsa-miR-20a-5p, hsa-miR-519b-3p, hsa-miR-302c-5p, hsa-miR-5001-3p, hsa-miR-520h, hsa-miR-590-3p, hsa-miR-760, hsa-miR-19a-3p, hsa-miR-3135b, hsa-miR-6838-5p, hsa-miR-6764-5p, hsa-miR-6773-3p, hsa-miR-2909, hsa-miR-7977, hsa-miR-17-5p,
hsa-miR-122-5p, hsa-miR-211-5p, hsa-miR-552-5p, hsa-miR-4463, hsa-miR-3190-5p, hsa-miR-215-3p, hsa-miR-6791-3p, hsa-miR-192-5p, hsa-miR-4756-5p, hsa-let-7e-5p, hsa-miR-1915-3p, hsa-miR-527

microRNA set: actomyosin contractile ring assembly (GO:0000915)
